# carbon-nitrogen ligase activity, with glutamine as amido-N-donor

Organism: Mus musculus
Source: Gene Ontology annotations
Aspect: molecular function
Evidence codes: IEA electronic annotation

Catalysis of the transfer of the amide nitrogen of glutamine to a substrate. Usually composed of two subunits or domains, one that first hydrolyzes glutamine, and then transfers the resulting ammonia to the second subunit (or domain), where it acts as a source of nitrogen.

Genes annotated directly (1):
- Gatb (glutamyl-tRNA amidotransferase subunit B): enables, IEA

Further genes annotated to more specific terms (7):
- Asns (asparagine synthetase)
- Cad (carbamoyl-phosphate synthetase 2, aspartate transcarbamylase, and dihydroorotase)
- Cps1 (carbamoyl-phosphate synthetase 1)
- Gmps (guanine monophosphate synthetase)
- Nadsyn1 (NAD synthetase 1)
- Pfas (phosphoribosylformylglycinamidine synthase (FGAR amidotransferase))
- Qrsl1 (glutaminyl-tRNA synthase (glutamine-hydrolyzing)-like 1)

Identifier: GO:0016884
Parent terms: is a ligase activity, forming carbon-nitrogen bonds
Child terms with annotated genes: GMP synthase (glutamine-hydrolyzing) activity (1); NAD+ synthase (glutamine-hydrolyzing) activity (1); asparagine synthase (glutamine-hydrolyzing) activity (1); carbamoyl-phosphate synthase (glutamine-hydrolyzing) activity (2); phosphoribosylformylglycinamidine synthase activity (1); glutaminyl-tRNA synthase (glutamine-hydrolyzing) activity (2)
